CCR chemokine receptor binding
Sus scrofa, Gene Ontology annotations

Binding to a CCR chemokine receptor.

Identifier: GO:0048020
Synonyms: beta chemokine receptor binding
Parent terms: is a chemokine receptor binding
Child terms with annotated genes: CCR2 chemokine receptor binding (2); CCR3 chemokine receptor binding (4); CCR5 chemokine receptor binding (1); CCR6 chemokine receptor binding (4); CCR10 chemokine receptor binding (2)
Aspect: molecular function
Evidence codes: IBA biological aspect of ancestor; IEA electronic annotation

Genes annotated directly (2):
- CCL19 (C-C motif chemokine ligand 19): enables, IBA; IEA
- CCRL2 (C-C motif chemokine receptor like 2): enables, IEA

Genes annotated directly: enables, IBA (11):
- CCL14 (C-C motif chemokine ligand 14)
- CCL16 (C-C motif chemokine ligand 16)
- CCL2 (chemokine (C-C motif) ligand 2)
- CCL22 (C-C motif chemokine ligand 22)
- CCL25 (C-C motif chemokine ligand 25)
- CCL26 (C-C motif chemokine ligand 26)
- CCL3L1 (chemokine (C-C motif) ligand 3-like 1)
- CCL4 (C-C motif chemokine ligand 4)
- CCL5 (C-C motif chemokine ligand 5)
- CCL8 (chemokine (C-C motif) ligand 8)
- XCL1 (chemokine (C motif) ligand 1)

Further genes annotated to more specific terms (10):
- NARS1 (asparaginyl-tRNA synthetase 1)
- LOC110257049 (beta-defensin 130B-like)
- NES (nestin)
- MSMP (microseminoprotein, prostate associated)
- SPAG11 (sperm associated antigen 11)
- DEFB4A (defensin, beta 1)
- CCL27 (C-C motif chemokine ligand 27)
- LOC110257188
- CCL11 (chemokine (C-C motif) ligand 11)
- CCR2 (C-C motif chemokine receptor 2)
